# peptidyl-aspartic acid 3-dioxygenase activity (GO:0062101)

Organism: Mus musculus
Source: miEAA, GO Annotations indirect mature

microRNAs (21):
mmu-miR-1187, mmu-miR-124-3p, mmu-miR-125a-5p, mmu-miR-125b-5p, mmu-miR-129-5p, mmu-miR-19b-3p, mmu-miR-329-3p, mmu-miR-351-5p, mmu-miR-362-3p, mmu-miR-466a-5p, mmu-miR-466d-5p, mmu-miR-466e-5p, mmu-miR-466f-3p, mmu-miR-466i-3p, mmu-miR-466i-5p, mmu-miR-466k, mmu-miR-466l-5p, mmu-miR-466p-5p, mmu-miR-467f, mmu-miR-672-5p, mmu-miR-883b-5p
